Organism: Caenorhabditis elegans
Source: WormEnrichr library Anatomic Associations WormBase 2018
Set type: genes associated with an anatomical structure

Genes (25):
- cki-1 (Cyclin-dependent kinase inhibitor 1)
- lite-1 (High-energy light unresponsive protein 1)
- mlt-8 (uncharacterized protein)
- lin-29 (C2H2-type domain-containing protein;Zinc finger transcription factor lin-29)
- btbd-10 (BTB domain-containing protein)
- clh-1 (CBS domain-containing protein)
- smf-3 (NRAMP-like transporter smf-3)
- ceh-32 (Homeobox protein ceh-32)
- egl-44 (TEA domain-containing protein;Transcription enhancer factor-like protein egl-44)
- rncs-1 (ncRNA)
- srp-2 (Serpin domain-containing protein)
- mlt-10 (Molting protein mlt-10)
- qua-1 (Protein qua-1)
- pnc-1 (nicotinamidase)
- nas-37 (Zinc metalloproteinase nas-37)
- nrf-6 (Nose resistant to fluoxetine protein 6)
- ceh-14 (LIM/homeobox protein ceh-14)
- ndg-4 (Nose resistant-to-fluoxetine protein N-terminal domain-containing protein)
- hcp-3 (Histone H3-like centromeric protein hcp-3)
- ceh-43 (Homeobox domain-containing protein;Homeobox protein ceh-43)
- mlt-7 (Peroxidase mlt-7 light chain)
- cut-6 (Cuticlin-6)
- vha-17 (V-type proton ATPase subunit e)
- nas-36 (Zinc metalloproteinase nas-36)
- hpl-1 (Chromobox protein homolog hpl-1)

Set: hyp3(WBbt:0004690)
